Organism: Homo sapiens
Source: Enrichr library Rummagene signatures
Set type: gene sets mined from supplementary tables of open-access papers
Resource: https://rummagene.com/

Labelled down (49):
ATM BRD2 BRSK2 BUB1B CAMK1G CHEK1 DCLK1 DGKE ERN2 INPP5A INPP5F INSR KDR MAP2K2 MAP2K5 MAP3K4 MAP3K7 MAP4K5 MAPK4 MYO3B NEK8 NEK9 NUAK2 PEAK1 PIP5KL1
PPP1R17 PPP1R36 PPP1R7 PPP2R1A PPP4R1 PPP6R2 PRKACA PTPN22 PTPRJ PTPRM RAF1 RIOK1 RYK SCYL3 SMG1 SRMS SSU72 STK25 STK3 STRADB SYNJ1 TRPM7 TRRAP VRK1

Set: PMC8068315-NIHMS1689264-supplement-3.xlsx-1 HighSel Down-Gene
Study: PMC8068315
